Set: hormone activity (GO:0005179)
Species: Danio rerio
Database: FishEnrichr library GO Molecular Function 2018
Set type: genes annotated to a Gene Ontology molecular function

Genes (42):
- adcyap1a (adenylate cyclase activating polypeptide 1a)
- adcyap1b (adenylate cyclase activating polypeptide 1b)
- agrp (agouti related neuropeptide)
- apela (apelin receptor early endogenous ligand)
- c1qtnf12 (C1q and TNF related 12)
- ccka (cholecystokinin a)
- cckb (cholecystokinin b)
- crhb (corticotropin releasing hormone b)
- fshb (follicle stimulating hormone subunit beta)
- gal (galanin and GMAP prepropeptide)
- gcga (glucagon a)
- gcgb (glucagon b)
- gh1 (growth hormone 1)
- ghrh (growth hormone releasing hormone)
- gnrh2 (gonadotropin releasing hormone 2)
- gnrh3 (gonadotropin-releasing hormone 3)
- gphb5 (glycoprotein hormone subunit beta 5)
- lepa (leptin a)
- lepb (leptin b)
- lhb (luteinizing hormone subunit beta)
- metrnla (meteorin like, glial cell differentiation regulator a)
- npffl (neuropeptide FF-amide peptide precursor like)
- npy (neuropeptide Y)
- pomca (proopiomelanocortin a)
- pomcb (proopiomelanocortin b)
- prl (prolactin)
- prl2 (prolactin 2)
- pth1a (parathyroid hormone 1a)
- pth1b (parathyroid hormone 1b)
- pthlha (parathyroid hormone-like hormone a)
- pthlhb (parathyroid hormone-like hormone b)
- pyya (peptide YYa)
- pyyb (peptide YYb)
- si:ch1073-184j22
- si:rp71-1c10
- smtla (somatolactin alpha)
- smtlb (somatolactin beta)
- spx (spexin hormone)
- trh (thyrotropin-releasing hormone)
- tshba (thyroid stimulating hormone subunit beta a)
- vip (vasoactive intestinal peptide)
- vipb (vasoactive intestinal peptide b)
